Organism: Mus musculus
Source: DIANA-TarBase v9

Targets supported by HITS-CLIP (3):
- Tcof1 (treacle ribosome biogenesis factor 1)
- Tes (testin LIM domain protein)
- Suz12 (SUZ12 polycomb repressive complex 2 subunit)

microRNA: mmu-miR-465a-3p
